GO term: TRC complex
Species: Saccharomyces cerevisiae S288C
Database: Gene Ontology annotations
Description: A protein complex found in yeast that contains GET4, MDY2 (GET5), SGT2, and at least two heat shock proteins, HSP104 and YBR137W. The TRC complex transfers tail-anchored (TA) proteins to GET3 for targeting to the endoplasmic reticulum membrane.
Identifier: GO:0072380
Synonyms: TMD recognition complex
Parent terms: is a ER membrane insertion complex
Aspect: cellular component
Evidence codes: IBA biological aspect of ancestor; IDA direct assay; NAS non-traceable author statement

Genes annotated directly (6):
- HSP104 (chaperone ATPase HSP104): part of, IDA PMID:20850366; NAS PMID:20850366
- SGT2 (Sgt2p): part of, IDA PMID:20850366; NAS PMID:20850366; IBA
- MDY2 (Mdy2p): part of, IDA PMID:20850366; NAS PMID:20850366
- YBR137W (uncharacterized protein): part of, IDA PMID:20850366; NAS PMID:20850366; IBA
- YDJ1 (type I HSP40 co-chaperone YDJ1): part of, IDA PMID:20850366
- GET4 (protein GET4): part of, IDA PMID:20850366; NAS PMID:20850366; IBA
